uridine nucleosidase activity
Saccharomyces cerevisiae S288C, Gene Ontology annotations

Catalysis of the reaction: H2O + uridine = ribofuranose + uracil.

Identifier: GO:0045437
Synonyms: uridine hydrolase activity
Parent terms: is a ribosylpyrimidine nucleosidase activity
Aspect: molecular function
Evidence codes: IBA biological aspect of ancestor; IDA direct assay; IEA electronic annotation; RCA reviewed computational analysis

Genes annotated directly (1):
- URH1 (trifunctional uridine nucleosidase/nicotinamide riboside hydrolase/nicotinic acid riboside hydrolase): enables, IDA PMID:19001417; IEA; IBA; RCA (part of NAD+ biosynthetic process via the salvage pathway; occurs in cytosol; has input water; has input D-ribosylnicotinate; has output D-ribose); 6 more
